Organism: Homo sapiens
Source: miEAA, miRWalk GO mature

microRNAs (48):
- hsa-miR-10b-5p
- hsa-miR-106b-5p
- hsa-miR-146b-5p
- hsa-miR-339-5p
- hsa-miR-335-5p
- hsa-miR-324-5p
- hsa-miR-193b-3p
- hsa-miR-122-5p
- hsa-miR-130b-5p
- hsa-miR-124-3p
- hsa-miR-26b-5p
- hsa-miR-330-5p
- hsa-miR-652-3p
- hsa-miR-940
- hsa-miR-378a-5p
- hsa-miR-197-3p
- hsa-miR-423-3p
- hsa-miR-615-3p
- hsa-miR-744-5p
- hsa-miR-1-3p
- hsa-miR-92b-3p
- hsa-miR-30d-5p
- hsa-miR-125b-5p
- hsa-miR-361-5p
- hsa-miR-149-5p
- hsa-miR-22-3p
- hsa-miR-221-3p
- hsa-miR-1226-3p
- hsa-miR-328-3p
- hsa-miR-320a-3p
- hsa-miR-324-3p
- hsa-miR-92a-3p
- hsa-miR-877-3p
- hsa-miR-378a-3p
- hsa-miR-296-3p
- hsa-let-7b-5p
- hsa-miR-183-5p
- hsa-miR-34a-5p
- hsa-miR-425-3p
- hsa-miR-326
- hsa-miR-10a-5p
- hsa-miR-505-3p
- hsa-miR-331-3p
- hsa-miR-18a-3p
- hsa-miR-16-5p
- hsa-miR-25-3p
- hsa-miR-484
- hsa-miR-1296-5p

microRNA set: GO0044183 protein binding involved in protein folding
